Organism: Homo sapiens
Source: Enrichr library DepMap CRISPR GeneDependency CellLines 2023
Set type: genes whose CRISPR knockout reduces the fitness of a cancer cell line
Resource: https://depmap.org/

Genes (165):
LYRM2 IGF1R ATXN7L3 PIK3CA REV3L SLC39A10 SSX5 NOTO REST PYURF SNAP29 ATP5MC1 MOG MZT2A ZEB2 FGFR1OP2 XRCC1 SMIM3 GOLGA6B ARID2 UNC50 KAT2A CEP131 ACSL3 TSC22D2
NFKBIE FAAP24 SCG5 EPC2 WWTR1 PSTK OR7G2 LLPH DAP NCKAP1 PRRC2A H3C11 WDR44 CRK TMEM151A SLC25A5 MRPL58 ODF1 NPW RNF168 WDR48 PIK3R4 PLEKHJ1 TMEM167A CPAMD8
BLTP2 VTI1B H2AC25 TWF1 RPRD1B PKN2 CASC3 ZC3H3 SEC23IP PC ARF1 TRIM9 EPS8L1 CRYGD CHRNG DDN SINHCAF TLN1 TBC1D10C WNK4 INHBE HSBP1 ITGAV PYM1 AK2
NAA35 BRCA1 EEFSEC CYP4F11 TADA2A DDA1 EDC4 ELMO2 YEATS2 CNOT9 NFRKB NR6A1 RELA VOPP1 MANF ADPRS AP1G1 GPX8 SEPSECS LST1 RHOF H2AC7 PTK2 FOXM1 YAP1
F3 IDH3A ARPC2 VAT1 HOXD13 HSF1 OR6C6 ITGB5 EPOP BPNT1 C19orf25 GOLGA6D CCNE1 ENDOG TULP4 SIRT7 SEPHS2 FERMT2 ZNF730 ICE2 H1-2 DUXA SIX1 FIS1 VPS54
NISCH MAP1LC3B RANBP1 TMEM41B KIF18B TACC3 TRIP4 HJV CTAGE9 ZNF648 OR4K1 UBE2Q1 CKS2 TROAP NAA30 STRIP1 LRRC37A3 ABHD17A EHMT2 RSAD1 PSRC1 ABHD11 KCNJ9 TOX4 BBLN
OR4B1 FAM229A COG2 FKBP1A PPCS ARHGEF33 MYBL2 MEX3B KRT33A MARCHF5 GSTM3 SPECC1L NSMCE2 PDPR SAR1A

Set: MCC26
